Cell type: Melanocyte precursors, Skin
Species: Xenopus laevis
Database: singleCellBase
Papers: Identification of a regeneration-organizing cell in the Xenopus tail
Tissue: Skin

Markers, PMID 31097661 (1):
pax7.S
